glycyl-tRNA aminoacylation
Xenopus laevis, Gene Ontology annotations

The process of coupling glycine to glycyl-tRNA, catalyzed by glycyl-tRNA synthetase. The glycyll-tRNA synthetase is a class-II synthetase. The activated amino acid is transferred to the 3'-OH group of a glycine-accepting tRNA.

Identifier: GO:0006426
Parent terms: is a tRNA aminoacylation for protein translation
Aspect: biological process
Evidence codes: IEA electronic annotation

Genes annotated directly (2):
- gars1.L (glycyl-tRNA synthetase 1 L homeolog): acts upstream of or within, IEA
- gars1.S (glycyl-tRNA synthetase 1 S homeolog): acts upstream of or within, IEA
